Organism: Homo sapiens
Source: Harmonizome dataset InterPro Predicted Protein Domain Annotations
Set type: protein domain
Association: protein-protein domain associations by sequence similarity to domain signatures
Measurement: association by computational motif search

Genes (31):
ANGPT1 ANGPT2 ANGPT4 ANGPTL1 ANGPTL2 ANGPTL3 ANGPTL4 ANGPTL5 ANGPTL6 ANGPTL7 CNTNAP1 CNTNAP2 CNTNAP3 CNTNAP4 CNTNAP5 FCN1 FCN2 FCN3 FGA FGB FGG FGL1 FGL2 FIBCD1 ITLN1
ITLN2 MFAP4 TNC TNN TNR TNXB

Gene list: Fibrinogen, alpha/beta/gamma chain, C-terminal globular domain
Link: https://www.ebi.ac.uk/interpro/entry/IPR002181
